beta-catenin destruction complex (GO:0030877)
Rattus norvegicus, miEAA, GO Annotations indirect mature

microRNAs (1):
- rno-miR-200a-3p
